dorsal aorta development
Bos taurus, Gene Ontology annotations

The progression of the dorsal aorta over time, from its initial formation to the mature structure. The dorsal aorta is a blood vessel in a single-pass circulatory system that carries oxygenated blood from the gills to the rest of the body. In a single-pass circulatory system blood passes once through the heart to supply the body once.

Identifier: GO:0035907
Parent terms: is a aorta development
Child terms with annotated genes: dorsal aorta morphogenesis (2)
Aspect: biological process
Evidence codes: IEA electronic annotation

Genes annotated directly (2):
- NGFR (nerve growth factor receptor): involved in, IEA
- NKX3-1 (NK3 homeobox 1): involved in, IEA

Further genes annotated to more specific terms (2):
- ACVRL1 (activin A receptor like type 1)
- ENG (endoglin)
